Cell type: Intermediate mesoderm cell, Mesoderm
Species: Mus musculus
Database: CellMarker 2.0
Papers: Hedgehog–FGF signaling axis patterns anterior mesoderm during gastrulation. Proceedings of the National Academy of Sciences of the United States of America 2020 (PMID 32561646)
Tissue: Mesoderm
Condition: normal

Marker genes (2):
- Cited1 (Cbp/p300-interacting transactivator with Glu/Asp-rich carboxy-terminal domain 1): experiment (PMID 32561646)
- Cdx4 (caudal type homeobox 4): experiment (PMID 32561646)
